# Butenafine hydrochloride

Organism: Homo sapiens
Source: DSigDB
Evidence: text mining of abstracts

Genes named with it (1):
- SLC25A20 (solute carrier family 25 member 20): PMID 22101369, 24666964, 24637258, 21538463, 20863817, 22773781
